regulation of cell motility
Gallus gallus, Gene Ontology annotations

Any process that modulates the frequency, rate or extent of cell motility.

Identifier: GO:2000145
Synonyms: regulation of cell locomotion; regulation of movement of a cell
Parent terms: is a regulation of locomotion; is a regulation of cellular process
Regulates: regulates cell motility
Child terms with annotated genes: regulation of cell migration (464); regulation of cilium-dependent cell motility (8); negative regulation of cell motility (119); positive regulation of cell motility (285)
Aspect: biological process
Further genes annotated only to more specific terms: 479
Evidence codes: IBA biological aspect of ancestor; IEA electronic annotation

Genes annotated directly (2):
- PEAK1 (pseudopodium enriched atypical kinase 1): involved in, IBA
- PRAG1 (PEAK1 related, kinase-activating pseudokinase 1): involved in, IBA

Genes annotated directly: involved in, IEA (7):
ABL2, ARHGAP18, CCDC125, CRK, FES, INPP5F, PKN3
